Organism: Homo sapiens
Source: DisGeNET, all sources
Class: Finding

Score 0.1 to 0.3 (87):
- ACTA1 (actin alpha 1, skeletal muscle)
- ATP7A (ATPase copper transporting alpha)
- ATR (ATR checkpoint kinase)
- ATRX (ATRX chromatin remodeler)
- BLM (BLM RecQ like helicase)
- CENPE (centromere protein E)
- CFL2 (cofilin 2)
- CHRNB1 (cholinergic receptor nicotinic beta 1 subunit)
- COL1A1 (collagen type I alpha 1 chain)
- COL2A1 (collagen type II alpha 1 chain)
- COL5A1 (collagen type V alpha 1 chain)
- COL5A2 (collagen type V alpha 2 chain)
- DDX3X (DEAD-box helicase 3 X-linked)
- ELN (elastin)
- ERCC4 (ERCC excision repair 4, endonuclease catalytic subunit)
- EYA1 (EYA transcriptional coactivator and phosphatase 1)
- FBN1 (fibrillin 1)
- FMR1 (fragile X messenger ribonucleoprotein 1)
- GTF2I (general transcription factor IIi)
- LIG4 (DNA ligase 4)
- LIMK1 (LIM domain kinase 1)
- LMNA (lamin A/C)
- MITF (melanocyte inducing transcription factor)
- MTM1 (myotubularin 1)
- MYH3 (myosin heavy chain 3)
- MYH7 (myosin heavy chain 7)
- NEB (nebulin)
- NFIX (nuclear factor I X)
- NHS (NHS actin remodeling regulator)
- NOTCH3 (notch receptor 3)
- PAX3 (paired box 3)
- PBX1 (PBX homeobox 1)
- PCNT (pericentrin)
- RBBP8 (RB binding protein 8, endonuclease)
- RFC2 (replication factor C subunit 2)
- RYR1 (ryanodine receptor 1)
- SIX1 (SIX homeobox 1)
- SLC6A8 (solute carrier family 6 member 8)
- SLC16A2 (solute carrier family 16 member 2)
- SMS (spermine synthase)
- TBX1 (T-box transcription factor 1)
- TNNI2 (troponin I2, fast skeletal type)
- TNNT3 (troponin T3, fast skeletal type)
- TPM2 (tropomyosin 2)
- TPM3 (tropomyosin 3)
- CLIP2 (CAP-Gly domain containing linker protein 2)
- WRN (WRN RecQ like helicase)
- BAZ1B (bromodomain adjacent to zinc finger domain 1B)
- NOG (noggin)
- TRIP11 (thyroid hormone receptor interactor 11)
- RECQL4 (RecQ like helicase 4)
- GTF2IRD1 (GTF2I repeat domain containing 1)
- SEMA3E (semaphorin 3E)
- MED12 (mediator complex subunit 12)
- PQBP1 (polyglutamine binding protein 1)
- TRAIP (TRAF interacting protein)
- KLHL41 (kelch like family member 41)
- TUBB4A (tubulin beta 4A class IVa)
- SLC9A6 (solute carrier family 9 member A6)
- HYOU1 (hypoxia up-regulated 1)
- PLK4 (polo like kinase 4)
- CEP152 (centrosomal protein 152)
- AP4E1 (adaptor related protein complex 4 subunit epsilon 1)
- DSTYK (dual serine/threonine and tyrosine protein kinase)
- SIN3A (SIN3 transcription regulator family member A)
- FBXL4 (F-box and leucine rich repeat protein 4)
- TBL2 (transducin beta like 2)
- NSDHL (NAD(P) dependent 3-beta-hydroxysteroid dehydrogenase NSDHL)
- ZDHHC9 (zDHHC palmitoyltransferase 9)
- RLIM (ring finger protein, LIM domain interacting)
- OTUD6B (OTU deubiquitinase 6B)
- BCOR (BCL6 corepressor)
- NSUN2 (NOP2/Sun RNA methyltransferase 2)
- PHIP (PHIP subunit of CUL4-Ring ligase complex)
- CHD7 (chromodomain helicase DNA binding protein 7)
- NGLY1 (N-glycanase 1)
- CPAP (centrosome assembly and centriole elongation protein)
- LMOD3 (leiomodin 3)
- SELENON (selenoprotein N)
- STEEP1 (STING1 ER exit protein 1)
- IRF2BPL (interferon regulatory factor 2 binding protein like)
- UPF3B (UPF3B regulator of nonsense mediated mRNA decay)
- ATRIP (ATR interacting protein)
- MYPN (myopalladin)
- UBE3B (ubiquitin protein ligase E3B)
- NALCN (sodium leak channel, non-selective)
- KBTBD13 (kelch repeat and BTB domain containing 13)

Disease: Narrow face
UMLS: C1837463
